# SWAP70

Organism: Homo sapiens
Source: miEAA, miRTarBase mature

microRNAs (14):
hsa-miR-124-3p, hsa-miR-130a-5p, hsa-miR-145-5p, hsa-miR-186-3p, hsa-miR-23a-3p, hsa-miR-23b-3p, hsa-miR-23c, hsa-miR-320a-3p, hsa-miR-320b, hsa-miR-320c, hsa-miR-320d, hsa-miR-4429, hsa-miR-4445-5p, hsa-miR-4637
